Organism: Gallus gallus
Source: Gene Ontology annotations
Aspect: biological process
Evidence codes: IEA electronic annotation

Genes annotated directly: involved in, IEA (5):
DDX1 YBX1 PAK1 SSB DCP1A

GO term: protein localization to cytoplasmic stress granule
A process in which a protein is transported to, or maintained in, a location within a cytoplasmic stress granule.
Identifier: GO:1903608
Synonyms: protein localisation in cytoplasmic stress granule; protein localisation to cytoplasmic stress granule; protein localization in cytoplasmic stress granule
Parent terms: is a protein localization to organelle
